ETHACRYNIC ACID
Homo sapiens, Harmonizome dataset DGIdb Drug Targets 2026

Link: https://dgidb.org/results?searchType=drug&searchTerms=ETHACRYNIC ACID
Set type: drug
Association: protein-drug associations by data aggregation and curation
Measurement: association by data aggregation

Genes (16):
GSTA1 SLC12A1 NQO1 MGMT GSTP1 RORC POLH POLI ALDH1A1 IDH1 CYP2C9 GMNN VDR NFE2L2 EHMT2 AR
